Nystagmus-induced head nodding
Homo sapiens, Human Phenotype Ontology gene annotations

Head movements associated with nystagmus, that may represent an attempt to compensate for the involuntary eye movements and to improve vision.

Identifier: HP:0001361
Parent terms: is a Nystagmus

Genes with this phenotype in their diseases (19):
- BAZ1B (bromodomain adjacent to zinc finger domain 1B): Williams syndrome (ORPHA:904, frequent)
- BUD23 (BUD23 rRNA methyltransferase and ribosome maturation factor): Williams syndrome (ORPHA:904, frequent)
- CLIP2 (CAP-Gly domain containing linker protein 2): Williams syndrome (ORPHA:904, frequent)
- DNAJC30 (DnaJ heat shock protein family (Hsp40) member C30): Williams syndrome (ORPHA:904, frequent)
- EIF4H (eukaryotic translation initiation factor 4H): Williams syndrome (ORPHA:904, frequent)
- ELN (elastin): Williams syndrome (ORPHA:904, frequent)
- FKBP6 (FKBP prolyl isomerase family member 6 (inactive)): Williams syndrome (ORPHA:904, frequent)
- GPR143 (G protein-coupled receptor 143): X-linked recessive ocular albinism (OMIM:300500)
- GTF2I (general transcription factor IIi): Williams syndrome (ORPHA:904, frequent)
- GTF2IRD1 (GTF2I repeat domain containing 1): Williams syndrome (ORPHA:904, frequent)
- GTF2IRD2 (GTF2I repeat domain containing 2): Williams syndrome (ORPHA:904, frequent)
- LIMK1 (LIM domain kinase 1): Williams syndrome (ORPHA:904, frequent)
- METTL27 (methyltransferase like 27): Williams syndrome (ORPHA:904, frequent)
- NCF1 (neutrophil cytosolic factor 1): Williams syndrome (ORPHA:904, frequent)
- RFC2 (replication factor C subunit 2): Williams syndrome (ORPHA:904, frequent)
- STX1A (syntaxin 1A): Williams syndrome (ORPHA:904, frequent)
- TBL2 (transducin beta like 2): Williams syndrome (ORPHA:904, frequent)
- TMEM270 (transmembrane protein 270): Williams syndrome (ORPHA:904, frequent)
- VPS37D (VPS37D subunit of ESCRT-I): Williams syndrome (ORPHA:904, frequent)
